Disease: Charcot-Marie-Tooth disease dominant intermediate E
Species: Rattus norvegicus
Database: Rat Genome Database disease ontology annotations
Description: A Charcot-Marie-Tooth disease intermediate type that has material basis in heterozygous mutation in the INF2 gene on chromosome 14q32.
Identifier: DOID:0110205
Synonyms: autosomal dominant intermediate Charcot-Marie-Tooth disease type E; Charcot-Marie-Tooth disease-nephropathy syndrome; CHARCOT-MARIE-TOOTH NEUROPATHY WITH FOCAL SEGMENTAL GLOMERULONEPHRITIS; CMTDIE
Parent terms: is a Charcot-Marie-Tooth disease intermediate type; is a autosomal dominant disease
Evidence codes: ISO sequence orthology

Genes annotated directly (1):
- Inf2 (inverted formin 2): ISO from OMIM; ISO from ClinVar PMID:16199547
